Organism: Drosophila melanogaster
Source: Gene Ontology annotations
Aspect: cellular component
Evidence codes: EXP inferred from experiment; IBA biological aspect of ancestor; IDA direct assay; IEA electronic annotation

Genes annotated directly (9):
- w (white): is active in, IBA | located in, EXP PMID:11294610; IDA PMID:33820991; IEA
- grnd (grindelwald): located in, EXP PMID:33824334; IEA
- Cadps (Calcium-dependent secretion activator): located in, EXP PMID:11516399; IEA
- wgn (wengen): located in, EXP PMID:33824334; IEA
- Ptr (Patched-related): is active in, IBA | located in, IDA PMID:26506022
- Syngr (Synaptogyrin): located in, EXP PMID:23238721; IEA
- st (scarlet): is active in, IBA | located in, EXP PMID:11294610; IEA
- snky (sneaky): located in, EXP PMID:17092953; IEA
- spir (spire): is active in, IBA | located in, EXP PMID:21730168; IEA

Genes annotated directly: located in, IEA (25):
- Rab19 (Rab19)
- CG4080 (uncharacterized protein)
- SH3PX1 (SH3 and PX domain containing 1)
- Alg-2 (Apoptosis-linked gene-2)
- VGAT (Vesicular GABA Transporter)
- sky (skywalker)
- Chc (Clathrin heavy chain)
- capu (cappuccino)
- AP-2sigma (Adaptor Protein complex 2, sigma subunit)
- CG15760 (uncharacterized protein)
- CG34133 (uncharacterized protein)
- comm (commissureless)
- cm (carmine)
- Snx17 (Sorting nexin 17)
- Rap2l (Ras-associated protein 2-like)
- AP-1gamma (Adaptor Protein complex 1, gamma subunit)
- Ykt6 (YKT6 v-SNARE)
- Clc (Clathrin light chain)
- Sec31 (Secretory 31)
- Rab23 (Rab23)
- or (orange)
- Rab14 (Rab14)
- Rab39 (Rab39)
- IA-2 (IA-2 protein tyrosine phosphatase)
- AP-1sigma (Adaptor Protein complex 1, sigma subunit)

Further genes annotated to more specific terms (198):
acs, lqf, HPS4, Cad99C, Rab7, Syb, Osi15, Sec13, Gga, gammaCOP, Vps20, Vps37B, Swip-1, Mvl, AP-1mu, l(2)gd1, VAChT, Dop1R2, CenB1A, Rab8, Npc1a, lovit, PLCXD, Rph, CG15012,
Hmt-1, Osi19, rush, nSyb, pHCl-2, CCDC53, SCAP, Syt1, Syx1A, shrb, VGlut, CG13784, Sec16, Vps16B, CG32280, Lamtor1, CG12645, stnB, Wdr81, Mctp, Vps53, SppL, TBC1D5, Snx21, Snap24,
Rab11, Rab5, CG6051, CG13511, CG30273, Membrin, car, wash, tty, CG10435, wls, CG5946, AP-2alpha, fab1, Osi23, epsilonCOP, Vps2, CG5608, Strump, Afti, Lztr1, inaE, Lrrk, Rab9, Vps13,
g, mon2, Vti1a, RhoBTB, CG13516, Pten, lsn, CG8046, Nhe3, Vps11, Past1, nuf, lt, yl, CHMP2B, Sec22, Sar1, lqfR, Syn, TSG101, Ocrl, CG6707, rho, CG42565, Vps39,
alphaCOP, Trpml, Rab35, Vps60, gol, Osi9, cpx, Chmp1, SWIP, Sec24AB, ema, Slc45-1, olf413, rb, Vps13D, Vps36, Lamp1, Rab4, dor, zetaCOP, Snx1, blow, Tbh, CG30269, Vps24,
Ser, ZnT33D, CG13559, ICA69, FAM21, Sec24CD, ClC-c, Bulli, MFS9, CG13510, Vps29, CG5969, Sytalpha, Scamp, CG30196, Snx3, hemo, CG42566, Arf1, betaCOP, Vps4, Itpr, spin, Vps16A, Vamp7,
AP-2mu, Mvb12, dsb, Vmat, Atet, BORCS5, cold, FIG4, CG6005, Delta, path, gzl, uif, prt, Vps28, AP-1-2beta, yin, Hdc, ru, CG9132, CG32225, p115, CG5498, EMC5, Syx6,
CG4250, CG30423, Pi3K68D, Start1, Sara, Vsp37A, Vta1, Rme-8, Sec23, prd1, BicD, S, Fuca, cd, CG42638, CG33096, deltaCOP, CG5235, Osi17, beta'COP, unc-13, fwe, Vps25

GO term: cytoplasmic vesicle membrane
The lipid bilayer surrounding a cytoplasmic vesicle.
Identifier: GO:0030659
Parent terms: is a vesicle membrane; part of cytoplasmic vesicle
Child terms with annotated genes: outer acrosomal membrane (1); endosome membrane (136); transport vesicle membrane (53); Golgi-associated vesicle membrane (21); coated vesicle membrane (41); endocytic vesicle membrane (15); secretory granule membrane (10); pigment granule membrane (5)
